microRNA set: XXbac-BPG246D15.8
Species: Homo sapiens
Database: miEAA, NPInter precursor

microRNAs (1):
- hsa-mir-191
